Transcription factor: ZNF589 (zinc finger protein 589)
Organism: Homo sapiens
Source: TFLink, small- and large-scale evidence

Targets (989):
AARS1, ABCA10, ABCA3, ABCB8, ABCG1, ACBD5, ACCS, ACIN1, ACP2, ACP5, ACP6, ACRBP, ACSF3, ACSL6, ACSM4, ACTB, ACTG1, ADAM15, ADAM9, ADCY7, ADCYAP1, ADD1, ADGRB3, ADGRD1, ADGRG3,
ADNP, AGER, AGK, AHCYL2, AHI1, AHSA2P, AKAP13, AKR1A1, AKR1E2, AKT1S1, ALDH1A2, ALDH5A1, ALG6, AMIGO1, ANGPTL6, ANK1, ANK3, ANKRD33, ANKRD45, ANKRD50, ANKRD65, ANKS6, ANKZF1, ANO7, ANP32B,
ANPEP, ANTXR2, AP2A2, AP2S1, AP3B2, AP3M2, APAF1, APBB1, APOC2, AQP8, ARAF, ARF4, ARG2, ARHGEF12, ARID4A, ARMH3, ARMH4, ARRDC2, ASAP3, ASIC4, ATF7IP2, ATG9A, ATP13A2, ATP2A3, ATP2B4,
ATP5F1A, AURKAIP1, AVPI1, AXDND1, AZU1, BABAM1, BAG6, BARHL1, BCAT1, BCL7C, BEST1, BHLHE40, BIN1, BIRC2, BLOC1S4, BLTP2, BMAL1, BOD1, BRD2, BRSK1, BRWD1, BSG, BTBD19, BUB3, C10orf71,
C11orf21, C11orf24, C11orf65, C12orf43, C12orf76, C19orf38, C1orf174, C1orf74, C20orf202, C3orf86P, C5, C6orf89, C8orf44, CA1, CABIN1, CACTIN, CACYBP, CALB1, CALM1, CALM2, CALM3, CAMKK2, CAMTA1, CANT1, CAPG,
CARINH, CARMIL2, CASP2, CASS4, CASZ1, CBFA2T2, CBFA2T3, CCAR1, CCDC124, CCDC126, CCDC137, CCDC174, CCDC88A, CCDC90B, CCNI, CCRL2, CCT6B, CCT7, CD22, CDC16, CDCA3, CDHR2, CDK20, CDK5, CDK5RAP2,
CDKL3, CDYL, CEACAM18, CENPA, CEP131, CFAP107, CFAP20, CFAP99, CFL1, CHAF1A, CHAT, CHCHD2, CHD4, CHD7, CHEK1, CHMP3, CHMP4B, CIC, CISD2, CLCN6, CLCN7, CLEC16A, CLP1, CLPB, CLPX,
CLSTN1, CMTM3, CNOT1, CNOT10, CNPY3, COA7, COG3, COMMD3-BMI1, COPS6, COX14, COX16, COXFA4, CP, CPEB2, CPNE1, CPNE2, CPQ, CPXM2, CRADD, CRAMP1, CRCP, CSMD1, CSTF3, CTSB, CTU2,
CWC25, CXCL16, CXXC1, CYB561, CYB5R4, CYBRD1, CYP2W1, DAP, DAPK2, DAZAP1, DCAKD, DCP1A, DCT, DCTN2, DCTN4, DCUN1D3, DDIT3, DDIT4, DDX50, DDX6, DESI1, DFFA, DGCR8, DHPS, DHRSX,
DHX40, DMAC2L, DNAAF5, DNAJB1, DNAJB11, DNAJB2, DNAJC5, DNHD1, DNPH1, DOLPP1, DPP9, DRAM1, DRC4, DTNB, DUSP1, DYNC1I2, DYNC2I2, DYNLT4, ECH1, EEF1A1, EEF2K, EHBP1L1, EHD1, EIF3B, ELOF1,
ENKUR, ENO1, ENY2, EOGT, EPB41, EPB42, EPC1, EPS8L2, ERH, ERI2, ERLIN2, ERP29, ESD, EXPH5, EZR, F2RL3, FAAP20, FADS1, FAM111A, FAM168B, FAM174B, FARP2, FASN, FAXDC2, FBXL17,
FBXL19, FBXO15, FBXO4, FBXO42, FCHSD2, FCRLA, FCRLB, FDXR, FEM1A, FEM1B, FERMT3, FGD6, FGGY, FHL2, FKBP4, FKBPL, FLYWCH1, FNBP1, FOSL2, FOXK2, FOXO3, FRG1, FRRS1, FTL, FUCA2,
G0S2, GAB2, GALM, GAPVD1, GBA1, GCN1, GDF15, GEMIN6, GET4, GFER, GFI1B, GGACT, GLB1, GLI1, GLRA1, GMEB2, GNB1, GNB4, GNG4, GNL3L, GON4L, GPNMB, GPR158, GRAP2, GRHL1,
GRN, GSK3B, GTF2A1, GTF2H1, GTF2IRD1, GTPBP2, GYPA, GYPB, GZF1, H1-2, H2AC12, H2BC12, H3-3A, H3C1, H4C1, HABP2, HAPSTR1, HDAC6, HDGF, HECTD3, HERC1, HERPUD1, HES1, HES4, HEXIM1,
HIF1A, HK1, HLA-DMA, HLTF, HM13, HMBOX1, HMBS, HMGXB3, HMX3, HP1BP3, HPS5, HSCB, HSF2BP, HSP90B1, HSPA1A, HSPA1B, HSPA5, HSPA9, HSPBAP1, HSPBP1, HTR5A, IARS1, IBA57, IBTK, ICAM2,
IFI16, IFI27, IFITM3, IFRD2, IFT140, IFT20, IGF1R, IGF2R, IKBIP, IL10RA, IL1R1, IL23A, ILRUN, IMPACT, ING3, INTS5, INTS9, IPO8, IQGAP2, IRF2BP2, IRF9, ISG15, ITGA2B, ITPKA, JSRP1,
KAT5, KCNAB1, KCNK1, KCNMB2, KCTD10, KCTD20, KDM3A, KDM7A, KHSRP, KICS2, KIF2A, KIF5A, KIFC3, KLF1, KLHDC10, KLHL27, KLHL6, KMT2E, KPNB1, KRABD3, KRT13, KRTAP10-5, KRTAP10-6, KRTAP2-3, KRTAP2-4,
LACTB2, LAMP1, LAMTOR1, LARP1B, LASP1, LCA5L, LCOR, LCP2, LDLR, LEMD2, LEPROTL1, LETMD1, LHX3, LIMA1, LIN28A, LOC402624, LPXN, LRRC41, LRRC8B, LSM10, LSM14A, LTF, LTN1, LUC7L3, LYL1,
LYN, LYPLA1, LYPLA2, LYPLAL1, LYSMD1, LZTR1, MACC1, MAD1L1, MAD2L1BP, MADD, MAG, MAGOHB, MAN2A2, MAP1S, MAP3K12, MAPK1, MAPK13, MAPK8IP1, MARCHF2, MARCHF4, MASP1, MAST1, MAZ, MBLAC1, MDH1,
MEF2C, MEGF11, MELK, METTL3, MFAP1, MFAP3L, MGAT5, MGRN1, MICALL1, MICALL2, MIER1, MILR1, MINDY2, MKKS, MLLT10, MLXIP, MPDU1, MPLKIP, MPND, MPV17L2, MR1, MRFAP1, MRGBP, MRPL48, MRPL52,
MRPS15, MRPS30, MSH5, MTF2, MTHFD2, MTMR4, MUS81, MXD1, MYCL, MYL11, MYL6, MYO18B, MYO5B, NABP1, NADK2, NAGLU, NAPEPLD, NCOA2, NCOA5, NCOA7, NCR1, NDUFAB1, NDUFB5, NENF, NEUROD4,
NFASC, NFATC3, NFE2, NFIX, NFX1, NFYA, NFYB, NMI, NMU, NOP53, NOS3, NOSIP, NOXO1, NPEPPS, NR4A2, NRAP, NRBF2, NRXN3, NSD1, NSD2, NSD3, NSUN5, NT5C3B, NTPCR, NTRK1,
NUCB2, NUDCD1, NUDT13, NUMA1, NUMBL, NUP210, NUPR1, OARD1, OAZ1, OCIAD2, ODAD3, ODC1, OLA1, OPLAH, ORMDL3, OSBP2, OSBPL8, OTUD7A, P2RX1, P2RX7, P4HB, PAFAH2, PANK4, PARD6B, PBK,
PCBP1, PCK2, PCMTD2, PDAP1, PDE11A, PDE12, PDE3B, PDE4A, PDS5A, PEDS1, PEDS1-UBE2V1, PEF1, PEX16, PFKFB2, PGP, PHF12, PHF21A, PI16, PICALM, PIGB, PIGBOS1, PIP4P1, PKD1L2, PKN1, PLA2G6,
PLAAT4, PLAU, PLEKHF1, PLEKHF2, PLPPR3, PLSCR2, PNPO, POGZ, POLDIP3, POLE4, POLR1H, PPAN, PPFIA4, PPM1A, PPM1E, PPOX, PPP1CB, PPP1R12C, PPP1R15A, PPP4R4, PPP5D1P, PPP6R1, PPRC1, PPT1, PRKAB1,
PRKAB2, PRKCA, PRKCE, PRKCSH, PRKD1, PRMT3, PRR11, PRR13, PRR5, PRRC2A, PRRG2, PRSS2, PRXL2B, PSMA1, PTBP1, PTBP3, PTK2, PTP4A2, PTP4A3, PTPN22, PTPN7, PTPRF, PTPRN, PTPRN2, PTPRS,
PTTG1IP, PUM1, PXMP4, PXT1, QTGAL, RAB27A, RAB30, RAB31, RAB5IF, RAB7A, RABAC1, RABGAP1L, RAD51C, RAD9B, RALGDS, RAMAC, RAN, RANBP10, RANBP2, RBBP4, RBBP5, RBL1, RBM12, RBM28, RBM38,
RCC2, RCSD1, RELL1, REPIN1, RERE, RFC1, RFX1, RFX7, RHBDD1, RHOA, RHOG, RIN3, RIPOR3, RNF130, RNF14, RNF145, RNF166, RNF167, RNF187, RNF215, RNF227, RPA3, RPF1, RPL24, RPL31,
RPL32, RPS12, RPS13, RPS26, RPS27, RRP1B, RTN4, RUMY1, RUNDC3A, RUNX1T1, RXFP4, RYBP, S100A2, S100Z, SACK1A, SAMD9L, SAP18, SAP30, SCAMP5, SCAND3, SCG2, SCG3, SCMH1, SCNM1, SCO2,
SCRIB, SCRT1, SCYL3, SDE2, SDSL, SEC24C, SELENOH, SELPLG, SEPHS2, SERPINE1, SESN2, SETD4, SFI1, SFT2D2, SGK3, SGTA, SH2D6, SH3GL1, SHLD1, SIAH1, SIPA1L3, SKA2, SKIL, SLC14A1, SLC25A11,
SLC25A37, SLC25A45, SLC25A6, SLC26A4, SLC33A1, SLC34A1, SLC35F6, SLC39A3, SLC48A1, SLC49A4, SLC4A2, SLC67A1, SLC6A13, SLC7A5, SLC7A7, SLK, SLMAP, SLX4IP, SMARCA4, SMURF1, SNAPIN, SND1, SNF8, SNRNP35, SNRPA,
SNX12, SOD2, SPAG7, SPG11, SPI1, SPINK4, SPNS1, SREBF1, SREBF2, SRGAP2, SRP19, SRRM2, SRSF4, SRSF7, SSH1, ST3GAL2, ST7, STAP2, STAT5B, STC2, STIL, STK25, STK40, STRIP1, STRN,
STX18, SUCNR1, SUGCT, SULT2B1, SUMO2, SUMO3, SUPV3L1, SYF2, SYNGR1, SYNRG, SYP, TAL1, TANC1, TARS2, TASOR2, TBC1D10B, TBC1D17, TBC1D20, TBC1D4, TBCCD1, TBL1X, TBL3, TBX6, TBXA2R, TCERG1,
TCP11L2, TCTA, TDP2, TEAD1, TEDC1, TEX14, TEX22, TEX30, THBD, THRB, THUMPD2, TIMM21, TIPRL, TK2, TLCD2, TLR1, TLR6, TM2D2, TM4SF19, TM9SF4, TMBIM1, TMBIM6, TMED1, TMEM11, TMEM116,
TMEM140, TMEM164, TMEM167B, TMEM181, TMEM267, TMEM268, TMEM273, TMEM80, TMEM86A, TMPPE, TMSB4X, TNFAIP1, TNFRSF10A, TNFRSF10B, TNRC18, TOLLIP, TOMM40L, TOR1AIP1, TPH2, TRAJ23, TREML2, TRIB3, TRIM25, TRIM29, TRIM59,
TRIM63, TRIM67, TRIP6, TRPC4AP, TSC1, TSC22D1, TSEN15, TSLIG1, TSNAXIP1, TSPAN31, TSPAN7, TSSK3, TTC39A, TUBA4A, TUFT1, TULP2, TWF2, TXLNA, TXNRD2, TYK2, TYW2, UBA5, UBA6, UBALD1, UBALD2,
UBE2D2, UBE2D4, UBE2E2, UBE2E3, UBE2F, UBE2F-SCLY, UBE2O, UBE3C, UBE3D, UBR3, UCKL1, UCP2, UFL1, UNK, UQCRH, URGCP, UROD, USE1, USF2, USP20, USP28, USP3, USP31, USP36, USP6NL,
USP9X, UTP11, VASP, VCPIP1, VDAC2, VEPH1, VEZT, VILL, VMA22, VOPP1, VPS29, VPS54, VWA7, WBP1, WDPCP, WDR31, WDR36, WDR76, WDR87, WDSUB1, WEE1, WSB1, WTAP, XBP1, XKR9,
XPO6, YES1, YJU2, YPEL4, ZAP70, ZBED1, ZBTB14, ZBTB35, ZC3H12A, ZC3H4, ZEB2, ZFP91, ZFP91-CNTF, ZFYVE1, ZFYVE27, ZFYVE28, ZMYND8, ZNF175, ZNF217, ZNF236, ZNF276, ZNF280A, ZNF280D, ZNF331, ZNF335,
ZNF337, ZNF350, ZNF451, ZNF48, ZNF484, ZNF513, ZNF585A, ZNF589, ZNF644, ZNF649, ZNF77, ZSCAN22, ZSCAN30, ZSCAN31
